# lateral motor column neuron differentiation

Organism: Mus musculus
Source: Gene Ontology annotations
Aspect: biological process
Evidence codes: IDA direct assay; IMP mutant phenotype

The process in which differentiating motor neurons in the neural tube acquire the specialized structural and/or functional features of lateral motor column neurons. Lateral motor column neurons are generated only on limb levels and send axons into the limb mesenchyme. Differentiation includes the processes involved in commitment of a cell to a specific fate.

Genes annotated directly (3):
- Akt1 (Akt serine/threonine kinase 1): acts upstream of or within, IMP PMID:31305241
- Arhgap36 (Rho GTPase activating protein 36): acts upstream of or within, IMP (occurs in spinal cord) PMID:31305241
- Shh (sonic hedgehog signaling molecule): acts upstream of or within, IDA (occurs in spinal cord) PMID:31305241; IMP (occurs in spinal cord) PMID:31305241

Identifier: GO:0021525
Parent terms: is a spinal cord motor neuron differentiation; part of somatic motor neuron differentiation
